Gene list: SN12C
Species: Homo sapiens
Database: Harmonizome dataset GDSC Cell Line Gene Expression Profiles
Description: Human renal cell carcinoma cell line. (BRENDA Tissue and Enzyme Source Ontology, BTO_0004221)
Set type: cell line
Association: gene-cell line associations by differential expression of gene across cell lines
Measurement: gene expression by microarray

High expression (173):
HERC4, KCTD20, NABP1, ECI2, MED14, CPA4, ERBIN, TMEM14B, TEAD1, FLII, ZNF287, RAD23B, PRPSAP2, DRG2, NETO2, BTD, LIMA1, CAVIN2, ATG7, ZNF286A, CYBRD1, CLDN11, MFAP5, ATPAF2, FBXL2,
B9D1, NCOR1, HOXB8, CIDEA, NUTF2, MOB1A, TXNRD2, TUSC2, AOX1, CORO1C, PRKAG2, SLC38A4, APPL2, TOM1L2, LIPA, OSGEPL1, CYB5B, ZNF134, OXTR, CLIC4, RAB23, DNAJB4, C4BPB, DDX47, SLC38A2,
ERCC6, RBM7, MAEA, CUL4B, WDR44, PPP4R1, HYI, CYTH3, ZKSCAN3, CIAO2B, DNAJA2, AP1G1, PALS1, CDA, GEMIN6, RBBP9, EML4, LIMD1, ABL2, COPS3, TTC33, NFYB, TNNC1, CDC27, COLEC12,
PFN2, AHNAK, GLE1, ATXN10, UAP1, ADAMTSL4, MPRIP, H2BC10, HOXB2, SH2D4A, SP1, CHRDL1, UTRN, PSG3, KIF18A, HPSE, SOCS5, DHX38, ZNF702P, SPTLC1, RHOA, BMP5, FGD6, NIP7, TWSG1,
TRAF6, SCD, AMFR, TUBB6, H2AZ2, GJC1, ADORA2B, VPS35, SLC6A5, ULK2, NPR1, ARHGAP28, NR2C1, ITFG1, SMU1, C1GALT1C1, ZNF549, BAG2, ERCC2, PSG4, SLITRK5, PINK1, RARG, PSG6, GCG,
IGFBP6, GABARAPL2, IDI1, OSMR, PPWD1, LPIN1, THSD4, TAF1B, GIPC2, PLAC8, ANGPTL7, LITAF, YOD1, RFX1, CUTC, NEK7, ARL4D, HOXB6, CDK7, SMC2, ACSL4, PTH, MRPL33, PFDN5, MME,
SLC16A7, ZBTB14, POP5, SNAP29, SPAG9, IPO8, SS18, EPO, LAMA1, APOC3, ACTR1A, NRAS, STAC, NUDT21, DDOST, ARHGAP12, STAM2, TVP23B, FBLN2, PSMA1, STK38, HOXB3, IL19

Low expression (319):
TMBIM6, POLH, DDX11, MS4A12, MED22, GNB2, ABHD2, RET, C1QTNF3, PIAS4, ABCG1, BRD4, SNAPC4, USP20, CLN6, RANBP3, TLE3, RBM10, MTMR3, SEC16A, YRDC, MIER2, KANK1, SH3BP2, BANP,
RUNX1T1, AQP1, COX4I1, VPS33B, TAF1C, KCTD13, SAFB2, ORC5, FPR1, GAREM1, IL1RAPL2, NMB, MYB, XAB2, CRCP, ENTR1, LOC257152, SF1, KDM4B, RNF126, IGFBP5, SYN2, ADAMTSL3, MAST4, WBP11,
SPG7, ACADS, CHERP, GTPBP1, TCF25, MIF, CFHR2, PEG3, DICER1, DYRK1B, LONP1, AP3D1, ZXDC, GAPDHS, BCKDHA, CD4, AOC3, KLK3, PPM1E, SERPINI1, MED13, SEC61A1, ROBO2, LOC399491, MED16,
RNASEH2B, KHDRBS3, USP10, CDK10, UBAC1, LRPAP1, GOSR1, PLXNB1, ANKRD11, GPR107, NKIRAS2, GJA10, ZNF440, CRHR1, MGAT4A, DDX49, PRKRIP1, G6PC2, ARHGEF7, GMIP, PDE8B, TRRAP, EEF1G, HOOK2, EMC8,
EEF2, TRAPPC10, TMEM87A, DRC11, GNAZ, RPL27A, SCAPER, CROT, FARSA, AIPL1, SLTM, TASP1, APRT, ESR2, NFX1, CBX4, CAPN6, DIRAS3, SGTA, LRRTM4, INTS5, ITGAM, SIN3B, SLC2A11, BIRC7,
TTLL12, LEFTY1, TAOK2, CEP135, CBLL1, DOK2, OBSCN, CYP3A43, STATH, GPD1, PRRC2B, ATP6V0B, PPP2R5B, SIDT1, CPB1, CISH, FBXW4P1, FZR1, MYO9B, ACOT11, CERK, CHD4, JAG1, KCND3, PIGO,
ABCC2, PGAP3, GGA1, DSPP, LRCH1, ALKBH4, PMEPA1, FAR2, PTN, ATP5F1D, MEPCE, ZNF133, COL7A1, RBM38, KCNJ15, RAB3A, ARID5B, PROC, ITPKC, EP300, ATRNL1, TAF15, HAB1, PRM1, RBM26,
LPXN, MPST, SLC2A5, MTMR6, BRAF, DIAPH1, UBAP1, SRSF11, ASCC2, NR4A1, EPN1, SUPT6H, RNF40, LRFN3, GPR3, PRSS3, CDS1, ARHGAP25, CD27, CLUH, FGFR3, CLIC5, MYLIP, PIPOX, FLRT3,
H3C8, LILRA1, CYP3A5, PARP8, SFI1, BUD31, TCOF1, FOXH1, PDPK1, ZNF518A, PTPN6, PECAM1, BAZ1B, SEC61B, IGHMBP2, GGNBP2, MBTPS1, RALGDS, SEMA4D, MKKS, POU2F2, PLEKHA6, ATP8A2, SBNO2, PDE4C,
TM7SF3, SLC1A7, CHST1, AKAP1, TAS2R1, DRD2, ATP6V1H, CEP350, IPPK, PICK1, NCDN, KIAA0894, SCIN, CUX1, RPRD2, GAK, MIA, KAT6A, PI4KB, GPR19, MMP20, DIP2A, ZNF3, AXIN1, LYPLA1,
MEGF8, SMPD1, CHRNB3, MICOS10P1, GNAO1, KLK13, TRIM48, MACROH2A1, CREB5, NECAB2, RIN1, KDM5C, FXYD3, STARD3, MOGAT2, LRRFIP1, PER2, RPL13, PPP1R1A, PPP1R12B, UBAP2, PCDHGA10, MARK4, SCO2, GHSR,
TTC13, B3GAT3, SMC5, NOC4L, PRKACA, ATP2B3, PGF, LAIR2, RIBC2, ALG3, SLC35E1, SLC7A9, TM4SF5, NEFL, PRB4, NDUFA9, CAMTA1, TMF1, CEBPA, IAPP, XPA, ADPRH, ALDOC, HOXA4, DSP,
KLHDC4, TMEM161A, LTA, GRIK3, SLC52A2, F13A1, KLC2, CSNK2A1, STK24, APOBEC2, EXOC7, FBXL14, PTPRA, LRRC19, KLHDC8A, HTR2B, KLK6, JCAD, SLC7A5
